intellectual developmental disorder with autistic features and language delay, with or without seizures
Xenopus tropicalis, Alliance of Genome Resources disease annotations

An autosomal dominant intellectual developmental disorder that is characterized by global developmental delay, variable intellectual disability, impaired speech development, and behavioral abnormalities, most commonly on the autism spectrum and that has material basis in heterozygous mutation in the TANC2 gene on chromosome 17q23.

Identifier: DOID:0081430
Synonyms: IDDALDS; TANC2-RELATED CONDITION
Parent terms: is a autism spectrum disorder; is a autosomal dominant intellectual developmental disorder; is a epilepsy; is a Language Development Disorders
Evidence codes: IEA electronic annotation

Associated genes (2):
- tanc1 (tetratricopeptide repeat, ankyrin repeat and coiled-coil containing 1): implicated via orthology, IEA based on rols (Dme)
- tanc2 (tetratricopeptide repeat, ankyrin repeat and coiled-coil containing 2): implicated via orthology, IEA based on TANC2 (Hsa), rols (Dme)
